ZSCAN25 (zinc finger and SCAN domain containing 25)
Homo sapiens, ChEA3 tissue library, heart

Content: genes co-expressed with the factor in samples of this tissue

Co-expressed genes (300):
SP1, NUP153, ATP6V0A2, HEATR6, HTT, RNF34, BAZ1B, CRKL, RAD54L2, ZNF134, CHD8, BRAP, WDR20, RBM12, FAM193A, SIN3A, POLR2D, PRPF8, TTI1, PPP1R10, DDX18, ZNF207, NUP155, SENP5, TLK2,
SYNRG, DIDO1, RNFT2, ZSCAN22, ARID2, URB2, POLE, NUP50, DHX8, ANAPC1, NUP188, MTOR, POLR3B, TTC17, ZNF35, DDX55, SIMC1, ZNF85, NOL9, SLC35B4, POGK, POLR3C, SUDS3, USP42, CSRNP2,
KANSL1, ZNF623, RFWD3, ZNF318, AGO1, CTNND1, KANSL2, ARHGAP32, ZBED4, SENP1, CTCF, DDX52, SGPL1, ACACA, PAXIP1, SETD2, MCM8, MED1, BCAS3, CNOT1, ZNF746, USP7, NEMP1, RFC5, REST,
MED17, IPO9, ZMYND8, KDM6A, CEP89, CSNK2A2, TCF20, ZSCAN29, PHLPP1, CASP2, PHF12, ZBTB39, ZNF592, ZNF516, MPHOSPH9, ZNF473, NUP98, RFC3, TNKS, TOPBP1, LIN54, PWWP2A, EXOSC6, CSE1L, FLVCR1,
CSTF1, ZNF532, NCBP3, ZNF236, HIVEP1, ZNF195, UTP20, MSL2, SLX4IP, FAM234B, FIRRM, PSTK, CCDC77, ZNF93, CAMSAP1, KIAA0753, RNF4, CKAP5, ZNF708, RBSN, DCAKD, CIT, S100PBP, HMGXB4, WDFY2,
CELF1, BTF3L4, SNX5, FARP2, WAPL, PBX1, MEX3C, TET3, ZNF551, MSH5, SCAF8, RPRD2, DCLRE1B, TJP1, MTPAP, PSPC1, ZNF660, GINS1, PCDH7, XPO7, HLCS, ATXN2, RBM23, PHAF1, SAP130,
UMPS, RRP1B, ZSWIM6, NUP214, CEP72, STK35, PRIM1, SFPQ, FAM120B, CCNJ, LPIN2, ZNF714, ZNF16, SRSF2, ZNF587, ZBTB34, SECISBP2, ZNF852, SKA1, YTHDF1, SNRNP200, SMC1A, BTBD7, AMBRA1, CHAF1B,
SLBP, ZNF445, ZIK1, CHD2, CREB3L2, CPSF6, NFYA, DDIAS, VEZT, MID1, EIF4G2, SUV39H2, ZNF124, PIP5K1A, CHEK1, SLC4A8, BRPF3, ZFYVE9, CDYL, RCOR1, MED12, ALG8, NIPBL, ETV3, SMC3,
TTC28, CTTNBP2, GSTCD, ZNF43, DUSP11, BMPR1A, EZH2, PELI2, ZNF606, MDM4, CBX5, FADS1, CDK13, FRS2, LARP1, LUC7L, HPS4, ZNF92, SPDL1, MIS12, LARS1, POM121C, EXOSC10, RREB1, GEN1,
CPAP, ZBTB24, MASTL, TIMM10B, PHACTR4, DCAF1, BRD8, CEP95, NUP205, MEIOC, ZKSCAN5, ECD, XRCC5, SRFBP1, ZNF669, DDX20, RNF38, TAMM41, ZNF426, PPP4R3A, CSPP1, RRM2, CFAP221, TMED8, RBL1,
MAK, TTLL4, CAPRIN1, ANAPC7, ZKSCAN3, ICE1, METTL2A, ALG9, MED14, H2AZ1, EMC3-AS1, CHAMP1, QSER1, EXOSC2, USP22, DTL, HUWE1, SLC16A9, RBM28, LUZP1, PUM1, CNOT9, SMU1, NCBP1, ICE2,
FANCD2, XRN2, ZNF3, LRIG3, WDR27, JADE3, MED13L, HNRNPUL1, ZSCAN12, RNF168, POFUT3, GLI3, PRPF38A, PRR14L, CRNKL1, GON4L, KMT2D, ANKRD17, ZNF552, THRAP3, MCM10, RAD51AP1, ZNF776, STIL, NUP160
